Organism: Salmonella enterica Typhimurium LT2
Source: iModulonDB, dataset core
Method: independent component analysis of an RNA expression compendium
Expression variance explained: 1.86%

Member genes:
- guaC (STM0141): GMP reductase [Nucleotide transport and metabolism]
- speD (STM0165): S-adenosylmethionine decarboxylase, proenzyme [Nucleotide transport and metabolism]
- STM0307: homology to Shigella VirG protein [Cell motility]
- STM0355: putative copper chaperone [Inorganic ion transport and metabolism]
- yaiB (STM0383): putative cytoplasmic protein [Function unknown]
- hupB (STM0451): DNA-binding protein HU-beta, NS1 (HU-1) [Replication, recombination and repair]
- ahpC (STM0608): alkyl hydroperoxide reductase, C22 subunit [Post-translational modification, protein turnover,and chaperones]
- ybhE (STM0785): putative 3-carboxymuconate cyclase [Nucleotide transport and metabolism]
- ybhB (STM0792): putative phospholipid-binding protein [Function unknown]
- cspD (STM0943): CspA-like protein but not cold shock induced [Transcription]
- STM0950: homolog of slsA in STM [Secondary metabolites biosynthesis, transport, and catabolism]
- STM0972: homologous to secreted protein sopD [Transcription]
- himD (STM0982): integration host factor (IHF), beta subunit [Transcription]
- ompA (STM1070): putative membrane component hydrogenase [Cell wall/membrane/envelope biogenesis]
- STM1078: putative cytoplasmic protein [Function unknown]
- agp (STM1117): glucose-1-phosphatase [Function unknown]
- yccJ (STM1118): putative cytoplasmic protein [Function unknown]
- ymdF (STM1121): putative cytoplasmic protein
- potD (STM1222): spermidine/putrescine transporter [Amino acid transport and metabolism]
- pagC (STM1246): reduced macrophage survival protein [Cell wall/membrane/envelope biogenesis]
- STM1250: putative cytoplasmic protein
- STM1251: putative molecular chaperone (small heat shock protein) [Post-translational modification, protein turnover,and chaperones]
- yeaQ (STM1274): putative inner membrane protein [Function unknown]
- fumC (STM1469): fumarase C [Energy production and conversion]
- STM1485: acid shock protein
- STM1513: putative cytoplasmic protein [Function unknown]
- STM1540: putative hydrolase [Cell wall/membrane/envelope biogenesis]
- rpsV (STM1565): 30S ribosomal subunit protein S22 [Translation, ribosomal structure and biogenesis]
- adhP (STM1567): alcohol dehydrogenase [Function unknown]
- STM1586: putative periplasmic protein [Function unknown]
- STM1619: cryptic aminoglycoside resistance gene [Transcription]
- STM1633: putative periplasmic binding protein [Amino acid transport and metabolism]
- STM1810: putative cytoplasmic protein
- STM1854: putative inner membrane protein
- eda (STM1884): 2-keto-3-deoxygluconate 6-phosphate aldolase [Carbohydrate transport and metabolism]
- gnd (STM2081): gluconate-6-phosphate dehydrogenase [Coenzyme transport and metabolism]
- rfbP (STM2082): undecaprenol-phosphate galactosephosphotransferase, and [Cell wall/membrane/envelope biogenesis]
- rfbK (STM2083): phosphomannomutase [Carbohydrate transport and metabolism]
- rfbM (STM2084): mannose-1-phosphate guanylyltransferase [Cell wall/membrane/envelope biogenesis]
- ompC (STM2267): outer membrane protein 1b (ib;c) [Cell wall/membrane/envelope biogenesis]
- STM2288: putative cytoplasmic protein [Function unknown]
- STM2289: putative 2,4-dihydoxyhept-2-ene-1,7-dioic acid aldolase [Coenzyme transport and metabolism]
- luxS (STM2817): quorum sensing protein [Coenzyme transport and metabolism]
- sopD (STM2945): secreted protein in the Sop family; transferred to eukaryotic cells [Transcription]
- yqgB (STM3087): putative inner membrane protein [Function unknown]
- yggL (STM3108): putative cytoplasmic protein [Function unknown]
- STM3127: putative cytoplasmic protein [Function unknown]
- rpoN (STM3320): sigma N factor of RNA polymerase [Transcription]
- yhbH (STM3321): putative sigma N modulation factor [Translation, ribosomal structure and biogenesis]
- ggt (STM3551): gamma-glutamyltranspeptidase [Cell wall/membrane/envelope biogenesis]
- slsA (STM3761): putative inner membrane protein [Secondary metabolites biosynthesis, transport, and catabolism]
- oxyR (STM4125): regulatory protein sensor for oxidative stress [Transcription]
- yjbE (STM4222): putative outer membrane protein
- yjbN (STM4243): putative TIM-barrel enzyme [Translation, ribosomal structure and biogenesis]

iModulon: unchar-11 iModulon
Category: Uncharacterized
